# MAML1 (mastermind like transcriptional coactivator 1)

Organism: Homo sapiens
Source: TFLink, small- and large-scale evidence

Targets (246):
ABCA6, ACOXL, ADAT3, AFF3, AGBL5, ANGPTL6, ANKRD24, ARHGAP25, ARHGAP4, ARHGAP45, BACH1, BCL2A1, BCL2L13, BCL9L, BFSP2, BIRC3, BLK, C12orf42, C15orf62, CACNA1D, CAMP, CCDC102B, CCDC88B, CCL3, CCL4,
CD19, CD1D, CD36, CD37, CD53, CD69, CD72, CD79B, CDK17, CEACAM1, CFAP97, CIITA, CIRBP, COA1, COX4I2, CSK, CTSZ, CXCR5, CYB561A3, CYBA, CYBC1, DAAM1, DBNL, DDX39B, DENND1C,
DGKA, DNASE1L3, DNMT1, DRAM2, DTX1, DUSP2, EBI3, ECE1, EGR1, EIF4ENIF1, EVL, F8, FASTKD4, FCER2, FCHO1, FCMR, FCRL3, FGD3, FGFRL1, FKTN, FUNDC2, GADD45B, GAPT, GOLM2, GPER1,
GPR18, GPSM3, GSAP, GSDME, GTPBP8, HDAC7, HES1, HES4, HEY1, HLA-DMB, HTR3A, ICAM2, IGKC, IGKV1D-8, IGLJ2, IGLJ5, IGLV7-43, IGLV7-46, IGLV8-61, IKZF2, IL16, IL21R, IL23A, IL4I1, IRAG2,
IRF8, ISG15, ITGAL, ITGB7, JDP2, JUP, KCNJ16, KIF18B, KLHL20, KMT2A, LCN10, LDLRAD4, LFNG, LIMD2, LINC03040, LPAR5, LRIG1, LSP1, LY86, LYRM4, LZTFL1, MAP1LC3B2, MAPRE2, MEMO1, MGAT1,
MKNK2, MLEC, MME, MOB3A, MS4A1, MS4A6A, MYBPC2, MZB1, NACA, NADK, NANOS3, NAPA, NAPG, NDUFS7, NEDD9, NEIL2, NEK8, NEUROG2, NFAT5, NFATC1, NIBAN3, NR3C1, NSMCE3, NUDT17, NUTF2,
OPA3, OST4, OTUD5, P2RX1, P2RX5, PAN2, PASK, PDE4D, PEX13, PIK3AP1, PLEK, PLEKHA2, PLEKHG2, POLR1F, POMP, POU2AF1, PRKCH, PTK2, PTPA, PUS10, QTRT2, RAB30, RASGRP2, RASGRP3, RCOR1,
REL, RGS20, RHBDF2, RHEX, RHOG, RIMS2, RNASE6, RTF2, RUNX3, RYR3, S1PR2, SAT1, SBDS, SBNO1, SCAMP1, SCAMP4, SDC3, SEC14L1, SELPLG, SEPTIN9, SFTPB, SH2D3C, SH3BP1, SH3TC1, SHANK2,
SIPA1, SIRT6, SLBP, SLC1A4, SLC22A15, SLC33A1, SLC4A5, SNX11, SNX25, SPIB, ST3GAL1, ST6GAL1, SYVN1, TESK2, TET3, TFEB, TLCD1, TLE4, TLR1, TLR9, TMEM243, TMEM37, TMEM63A, TMPRSS15, TMX3,
TNFRSF12A, TNFRSF17, TOR1AIP1, TRIM38, TXNDC11, TXNDC12, TXNIP, TYW1, TYW3, UBAC2, UNKL, UQCRC2, USP7, YARS1, ZEB1, ZEB2, ZFAT, ZNF101, ZNF398, ZNF687, ZNF831
